Phenotype: replicative lifespan: increased (lactate)
Species: Saccharomyces cerevisiae S288C
Database: Saccharomyces Genome Database phenotype annotations
Parent terms: is a replicative lifespan: increased

Genes whose perturbation gives this phenotype (1):
- MXR2 (peptide-methionine (R)-S-oxide reductase): null, classical genetics, lifespan extended; 25% PMID:20799725
